response to fluid shear stress
Gallus gallus, Gene Ontology annotations

Any process that results in a change in state or activity of a cell or an organism (in terms of movement, secretion, enzyme production, gene expression, etc.) as a result of a fluid shear stress stimulus. Fluid shear stress is the force acting on an object in a system where the fluid is moving across a solid surface.

Identifier: GO:0034405
Parent terms: is a response to stress
Child terms with annotated genes: response to laminar fluid shear stress (5); cellular response to fluid shear stress (5)
Aspect: biological process
Evidence codes: IEA electronic annotation

Genes annotated directly (3):
- GPR4 (G protein-coupled receptor 4): involved in, IEA
- NOS3 (nitric oxide synthase 3): involved in, IEA
- P2RX4 (purinergic receptor P2X 4): involved in, IEA

Further genes annotated to more specific terms (7):
- A0A8V0YHD2
- ABCA1 (ATP binding cassette subfamily A member 1)
- ASS1 (argininosuccinate synthase 1)
- HAS2 (hyaluronan synthase 2)
- HDAC3 (histone deacetylase 3)
- NFE2L2 (nuclear factor, erythroid 2 like 2)
- SMAD6 (SMAD family member 6)
